# SRF (serum response factor)

Organism: Homo sapiens
Source: ChEA3 tissue library, fibroblast
Content: genes co-expressed with the factor in samples of this tissue

Co-expressed genes (300):
SYDE1, LASP1, NACC1, ERF, MYO9B, MGRN1, FLNA, ACTN4, SCAF1, DAPK3, ANKRD52, TATDN2, KLF16, MLLT1, NCOR2, SF1, ATN1, BCAR1, MAPKAPK2, CARM1, PRRC2B, ZNF865, PRRC2A, CEP170B, ATXN2L,
WDR1, PTMS, PLCB3, TEAD3, ATXN7L3, CDC42EP1, CDC42BPB, ZFAND3, MTA1, GNA12, BCL9L, REXO1, ZC3H7B, NELFB, FBRS, SKI, PTBP1, SYMPK, PCGF2, VASP, RAVER1, INPPL1, WIZ, NT5DC2, INTS1,
LLGL1, TTYH3, GNA11, DGKZ, SCRIB, PRR12, HNRNPUL1, SPINDOC, UBTF, NLGN2, FSCN1, ARHGAP23, CSNK1G2, ZYX, MYH9, MYO1C, GNB1, ATP2A2, ZDHHC8, RABL6, GRK2, GNB2, U2AF2, PRKACA, GSK3A,
ARHGEF1, SRC, TNRC18, CLSTN1, PPP6R1, AP2A1, MAP7D1, PBX2, MPRIP, CIC, PTPA, TCF3, BAG6, ARHGDIA, PCNX3, ABL1, SBNO2, SLC4A2, DVL3, HIRA, ZNF512B, SRCAP, PIEZO1, DLST, TMEM259,
XPO6, KHSRP, KIRREL1, VAV2, CCAR2, MARK4, PACS1, PLXNA1, VPS37C, TRAF7, CAPN15, GNAI2, MOGS, GATAD2A, MINK1, RAB11FIP3, RERE, DAB2IP, SEC16A, WDTC1, CTDNEP1, CAVIN1, ZMIZ2, RPS6KA4, RIC8A,
TFE3, MICALL1, DHX37, KMT2B, KLF13, AP2A2, SELENON, FURIN, NDST1, PHRF1, DAG1, GANAB, MYL9, ZBTB12, TLN1, SLC2A4RG, EPN1, SENP3, PTPN23, PRKCSH, TRRAP, MBD1, FKBP10, PPP1R12C, DNM2,
POLR2A, TNS1, FUS, CNOT12, RAI1, CACTIN, RPTOR, STRN4, HDAC7, CPSF1, ACIN1, CTIF, ANAPC2, WDR82, SRRM2, HNRNPUL2-BSCL2, HCFC1, FBRSL1, EIF4G1, ZNF598, LRFN4, VARS1, SERPINH1, RRBP1, STAT5B,
SH2B1, CNOT3, FOXP4, MAML1, RAPGEF1, SPEG, HDGF, RAB35, AKT1, MED25, DBN1, SART1, CLUH, DLG4, PACSIN2, REPIN1, GLYR1, PLXNB2, BTBD2, PPARD, ARHGEF11, ENTR1, ARHGEF17, GIPC1, PPP1R18,
GPR107, TAOK2, UBALD1, UPF1, NIBAN2, PLCG1, TLE5, USF2, EHBP1L1, PLEKHG2, HNRNPUL2, KMT2D, PPDPF, SLC39A7, OBSL1, MARK2, LRP5, BAHCC1, IQSEC1, GALNT2, CMIP, FXR2, FBXL19, TMEM250, EML3,
PTK7, POFUT2, SORBS3, ERCC2, PIP5K1A, CPSF7, TEKTIP1, NFE2L1, LIMK1, TMEM240, SLC16A3, MID1IP1, AGRN, SNRNP70, PLXND1, GCN1, CASKIN2, CIZ1, LRRC14, SRRT, SZRD1, APH1A, SF3A2, ZDHHC18, UBE2Z,
COL1A1, SMG5, PIP5K1C, RGP1, ARFGAP1, TGFB1, TAF1C, TSC22D4, ZDHHC5, DLGAP4, ACTN1, PPP1R9B, EMILIN1, SLC7A1, TAF15, HSPG2, SUPT6H, MEGF8, HNRNPL, SLC41A1, ADCY3, GLIS2, SMARCD1, CHTF8, TEAD2,
KLHL17, ZNF777, RARA, SMURF1, MAP4, KIFC3, DCAF15, ELK1, YAP1, EMD, CNTNAP1, ISY1-RAB43, DMPK, NECTIN2, SLC12A4, ATAD3A, FGFR1, TBC1D10B, FERMT2, TBC1D9B, KCTD11, GNAS, CASC3, PDAP1, ANXA6
